Cell type: flower meristem, shoot system meristem
Species: Oryza sativa
Database: Plant Cell Marker DataBase
Plant Ontology: PO:0000229
Tissue: shoot system meristem

Markers, experimental evidence (6):
- LOC4336857 (probable transcription factor FL): PMID 27838799
- LOC_Os03g11614: PMID 16146529, 16254725, 20038961
- LOC107276890 (protein FLORAL ORGAN NUMBER2-like): PMID 31486529
- LOC4346176 (retinoblastoma-related protein 1-like): PMID 31548267
- LOC_Os01g52680: PMID 25081486
- LOC4324859 (rop guanine nucleotide exchange factor 7): PMID 30062598
